Organism: Macaca mulatta
Source: Gene Ontology annotations
Aspect: molecular function
Evidence codes: IBA biological aspect of ancestor; IEA electronic annotation; ISS sequence or structural similarity

Genes annotated directly (4):
- FBP1 (fructose-bisphosphatase 1): enables, IEA; ISS
- PRKAG1 (protein kinase AMP-activated non-catalytic subunit gamma 1): enables, IBA
- PRKAG2 (protein kinase AMP-activated non-catalytic subunit gamma 2): enables, IBA
- PRKAG3 (protein kinase AMP-activated non-catalytic subunit gamma 3): enables, IBA

Genes annotated directly: enables, IEA (4):
- ACSS1 (acyl-CoA synthetase short chain family member 1)
- AK8 (adenylate kinase 8)
- CFAP45 (cilia and flagella associated protein 45)
- PYGL (glycogen phosphorylase L)

GO term: AMP binding
Binding to AMP, adenosine monophosphate.
Identifier: GO:0016208
Parent terms: is a adenyl ribonucleotide binding; is a anion binding; is a cation binding
